NOC3L
Homo sapiens, miEAA, miRTarBase mature

microRNAs (8):
- hsa-miR-122b-3p
- hsa-miR-124-3p
- hsa-miR-16-5p
- hsa-miR-21-3p
- hsa-miR-26b-5p
- hsa-miR-3926
- hsa-miR-4753-5p
- hsa-miR-6768-3p
